# miRNA binding

Organism: Bos taurus
Source: Gene Ontology annotations
Aspect: molecular function
Evidence codes: IBA biological aspect of ancestor; IEA electronic annotation; ISS sequence or structural similarity

Binding to a microRNA, a 21-23 nucleotide RNA that is processed from a stem-loop RNA precursor (pre-miRNA) that is encoded within plant and animal genomes.

Genes annotated directly (11):
- AGO1 (argonaute RISC component 1): enables, IBA
- AGO2 (argonaute RISC catalytic component 2): enables, IEA; IBA
- AGO3 (argonaute RISC catalytic component 3): enables, IBA; IEA
- HNRNPA1 (heterogeneous nuclear ribonucleoprotein A1): enables, IEA; ISS
- HNRNPA2B1 (heterogeneous nuclear ribonucleoprotein A2/B1): enables, ISS
- QKI (QKI, KH domain containing RNA binding): enables, ISS
- RBM4 (RNA binding motif protein 4): enables, ISS; IEA
- SPOUT1 (SPOUT domain containing methyltransferase 1): enables, IBA; IEA
- TRIM71 (tripartite motif containing 71): enables, ISS; IBA; IEA
- YBX1 (Y-box binding protein 1): enables, ISS
- ZC3H12A (zinc finger CCCH-type containing 12A): enables, ISS; IEA

Genes annotated directly: enables, IEA (14):
- A0AAA9SKG6
- AGO4 (argonaute RISC component 4)
- DDX21 (DExD-box helicase 21)
- ELAVL1 (ELAV like RNA binding protein 1)
- FMR1 (Fragile X messenger ribonucleoprotein 1)
- MATR3 (matrin 3)
- PNPT1 (polyribonucleotide nucleotidyltransferase 1)
- PUM1 (pumilio RNA binding family member 1)
- PUM2 (pumilio RNA binding family member 2)
- RC3H1 (ring finger and CCCH-type domains 1)
- TARBP2 (TARBP2 subunit of RISC loading complex)
- ZC3H10 (zinc finger CCCH-type containing 10)
- ZC3H7A (zinc finger CCCH-type containing 7A)
- ZC3H7B (zinc finger CCCH-type containing 7B)

Identifier: GO:0035198
Synonyms: microRNA binding
Parent terms: is a regulatory RNA binding
